Decreased pyruvate carboxylase activity
Homo sapiens, Human Phenotype Ontology gene annotations

A decreased rate of pyruvate carboxylase activity.

Identifier: HP:0003209
Parent terms: is a Abnormality of Krebs cycle metabolism

Genes with this phenotype in their diseases (1):
- FXN (frataxin): Friedreich ataxia 2 (OMIM:601992); Friedreich ataxia 1 (OMIM:229300)
